fructose catabolic process
Saccharomyces cerevisiae S288C, Gene Ontology annotations

The chemical reactions and pathways resulting in the breakdown of fructose, the ketohexose arabino-2-hexulose.

Identifier: GO:0006001
Synonyms: fructose breakdown; fructose catabolism; fructose degradation
Parent terms: is a fructose metabolic process; is a hexose catabolic process
Aspect: biological process
Evidence codes: RCA reviewed computational analysis

Genes annotated directly (2):
- HXK2 (hexokinase 2): involved in, RCA
- HXK1 (hexokinase 1): involved in, RCA
